adenine salvage
Rattus norvegicus, Gene Ontology annotations

Any process that generates adenine, 6-aminopurine, from derivatives of it without de novo synthesis.

Identifier: GO:0006168
Synonyms: adenine salvage pathway
Parent terms: is a purine nucleobase salvage; is a adenine biosynthetic process
Aspect: biological process
Evidence codes: IBA biological aspect of ancestor; IEA electronic annotation

Genes annotated directly (1):
- Aprt (adenine phosphoribosyl transferase): involved in, IEA; IBA
